Organism: Drosophila melanogaster
Source: Alliance of Genome Resources disease annotations
Evidence codes: IEA electronic annotation

Associated genes (4):
- Cyp18a1 (Cytochrome P450 18a1): implicated via orthology, IEA based on CYP2C19 (Hsa)
- Cyp303a1 (Cytochrome P450 303a1): implicated via orthology, IEA based on CYP2C19 (Hsa)
- Cyp304a1 (Cytochrome P450 304a1): implicated via orthology, IEA based on CYP2C19 (Hsa)
- Cyp305a1 (Cytochrome P450 305a1): implicated via orthology, IEA based on CYP2C19 (Hsa)

Disease: multiple chemical sensitivity
A syndrome that is an adverse physical reaction to low levels of many common chemicals.
Identifier: DOID:4661
Synonyms: 20th century disease; chemical AIDS; idiopathic environmental illness; idiopathic environmental intolerance; multiple chemical sensitivities; multiple chemical sensitivity syndrome
Parent terms: is a syndrome; is a Environmental Illness
